microRNA set: CUGCCAU
Species: Homo sapiens
Database: miEAA, miRBase Seed family mature

microRNAs (2):
hsa-miR-4769-3p, hsa-miR-6817-5p
